hyperosmotic response
Caenorhabditis elegans, Gene Ontology annotations

Any process that results in a change in state or activity of a cell or an organism (in terms of movement, secretion, enzyme production, gene expression, etc.) as a result of detection of, or exposure to, a hyperosmotic environment, i.e. an environment with a higher concentration of solutes than the organism or cell.

Identifier: GO:0006972
Synonyms: HOG response; hypertonic response; response to hypertonicity
Parent terms: is a response to osmotic stress
Child terms with annotated genes: cellular hyperosmotic response (3)
Aspect: biological process
Evidence codes: IEP expression pattern; IGI genetic interaction; IMP mutant phenotype

Genes annotated directly (22):
- lea-1 (Plant Late Embryo Abundant (LEA) related): involved in, IMP PMID:15527756
- grk-2 (G protein-coupled receptor kinase 2): involved in, IMP PMID:15157420
- dyf-11 (TRAF3-interacting protein 1): involved in, IMP PMID:18245347
- pmk-1 (Mitogen-activated protein kinase pmk-1): involved in, IGI with SGD:S000004103 PMID:10393177
- rnp-9 (RRM domain-containing protein): involved in, IMP PMID:25061667
- tiar-2 (RRM domain-containing protein): involved in, IMP PMID:25061667
- flp-1 (SQPNFLRF-amide): involved in, IMP PMID:9733518
- eat-4 (Major facilitator superfamily (MFS) profile domain-containing protein;putative vesicular glutamate transporter eat-4): involved in, IMP PMID:11717360
- odr-3 (Guanine nucleotide-binding protein alpha-17 subunit): involved in, IGI with tax-6 PMID:11879652; IMP PMID:11879652
- sol-2 (CUB domain-containing protein): involved in, IMP PMID:22958824
- jnk-1 (Stress-activated protein kinase jnk-1): involved in, IGI with SGD:S000004103 PMID:10393177
- che-11 (WD_REPEATS_REGION domain-containing protein): involved in, IMP PMID:14982934
- tax-6 (Serine/threonine-protein phosphatase 2B catalytic subunit): involved in, IGI with odr-3 PMID:11879652; IGI with osm-9 PMID:11879652; IMP PMID:11879652
- wnk-1 (Serine/threonine-protein kinase WNK): involved in, IGI with gck-3 (occurs in hypodermis; occurs in intestine) PMID:17596296; IMP (occurs in hypodermis; occurs in intestine) PMID:17596296
- jkk-1 (Dual specificity mitogen-activated protein kinase kinase jkk-1): involved in, IGI with SGD:S000003664 PMID:10393177
- tdp-1 (Tar DNA-binding protein homolog 1): involved in, IEP PMID:22792076; IMP PMID:22792076
- mps-1 (MiRP K channel accessory Subunit): involved in, IMP PMID:12533541
- gck-3 (Germinal center kinase 3): involved in, IGI with wnk-1 (occurs in hypodermis; occurs in intestine) PMID:17596296; IMP (occurs in hypodermis; occurs in intestine) PMID:17596296
- che-12 (Crescerin-like protein che-12): involved in, IMP PMID:18245347
- gpdh-2 (Glycerol-3-phosphate dehydrogenase;putative glycerol-3-phosphate dehydrogenase 2): involved in, IGI with SGD:S000004103 PMID:10393177
- sol-1 (Suppressor of lurcher protein 1): involved in, IMP PMID:22958824
- glr-1 (Glutamate receptor 1): involved in, IMP PMID:11717360; IMP PMID:22958824
